Gene list: Thrombocytopenia MP:0003179
Species: Mus musculus
Database: Enrichr library MGI Mammalian Phenotype Level 4 2024
Set type: genes associated with a phenotype
Resource: http://www.informatics.jax.org/

Genes (218):
Abca1, Abcg5, Acbd5, Acsl4, Acsl5, Adamts13, Aif1, Akap8l, AQP12A, Arhgap21, Arhgef2, Arid4a, Arrb1, Aspm, Asxl1, Baiap2, Bbs5, Bcl2l1, Bcl2l11, Bcl3, Bin2, Bloc1s2, Brip1, C1galt1, C9orf72,
Capza1, Cbfb, Ccdc198, Cd47, Cdan1, Cdkn1c, Cfh, Cfi, Chrac1, Clec1b, Clpp, Crbn, Crlf3, Ctsa, Ctsg, Cxcl12, Cxcr1, Dcun1d3, Dkc1, Dsg1a, Dtnbp1, Egr1, Elmod1, Entpd1, Erg,
Etv6, Fanca, Fancc, Fancd2, Fanci, Fbn2, Ferry3, Foxo3, Foxp3, Fyb1, Galnt3, Gata1, Gatm, Ghrhr, Gipc3, Gna11, Gp1ba, Gp1bb, Gp2, Grin1, Herc6, Hs3st3a1, Hsf2bp, Hyal2, Id1,
Ier5l, Ifi204, Ifng, Ikzf3, Il6st, Inpp5d, Ireb2, Irf8, Irgm1, Itga2b, Itgal, Jak1, Kcnip4, Kctd1, Kiss1r, Kmt2a, Kmt2e, Knstrn, Kpna1, Kras, Lamc3, Lcn2, Lepr, Lhcgr, Lif,
Lmo2, Lrrk1, Ltn1, Ly6g6d, Lyl1, Lyn, Mafg, Man2a1, Mecom, Mfap2, Mfsd1, Mir142, MIR146A, Mllt3, Mmaa, Mpl, Msn, Mta1, Mtus1, Myh9, Ncoa3, Nfe2, Nfe2l2, Npepps, Nsun5,
Ntn4, Nucb1, Ofcc1, Osm, Osmr, Ovol1, Oxr1, Paox, Pdgfb, Pdgfrb, Pdia6, Pdss2, Pgm3, Pitx3, Pld3, Pld4, Ppargc1a, Ppp2r2b, Prf1, Prkdc, Prl3d1, Procr, Pros1, Psph, Pttg1,
Rab27a, Rab3gap2, Rad50, Rapgef4, Rasa1, Rasa3, Rgs18, Rnf19b, Rpl27a, Rpl5, Runx1, Rxfp4, Septin5, Serpinb2, Setdb2, Sgms1, Sik3, Sirpa, Ska2, Slc24a3, Slc29a3, Slc38a10, Slc4a1, Smap1, Smc5,
Snai2, Socs1, Son, Srcap, Srsf9, St3gal4, Stim1, Stk33, Stx11, Susd6, Tcf25, Tet2, Thap11, Thop1, Thpo, Tlk1, Tlr7, Tmem127, Tnip1, Tnks, Lcp1, Trap1, Treml1, Trp53, Tspan33,
Tuba4a, Tubb1, Twsg1, Unc93b1, Usp18, Usp38, Usp42, Vwf, Was, Wdr1, Ywhab, Zfp36l2, Zfp462, Zfp787, Zfp804a, Zfpm1, Zkscan17, Zscan10
